microRNA set: antigen processing and presentation of exogenous peptide antigen via MHC class II (GO:0019886)
Species: Homo sapiens
Database: miEAA, GO Annotations indirect mature

microRNAs (233):
hsa-miR-4496, hsa-miR-4495, hsa-miR-7704, hsa-miR-106b-5p, hsa-miR-6734-5p, hsa-miR-423-5p, hsa-miR-195-3p, hsa-miR-18a-5p, hsa-miR-16-2-3p, hsa-miR-3611, hsa-miR-4673, hsa-miR-139-3p, hsa-miR-6859-3p, hsa-miR-5194, hsa-miR-4720-3p, hsa-miR-4796-3p, hsa-miR-6859-5p, hsa-miR-502-3p, hsa-miR-324-3p, hsa-miR-3672, hsa-miR-3616-5p, hsa-miR-7844-5p, hsa-miR-711, hsa-miR-16-5p, hsa-miR-20b-5p,
hsa-miR-26b-5p, hsa-miR-141-5p, hsa-miR-6840-3p, hsa-miR-411-3p, hsa-miR-369-5p, hsa-miR-6879-5p, hsa-miR-5006-3p, hsa-miR-4670-3p, hsa-miR-548ah-5p, hsa-miR-4516, hsa-miR-769-5p, hsa-miR-130a-3p, hsa-miR-6511a-5p, hsa-miR-497-3p, hsa-miR-3191-5p, hsa-miR-4768-5p, hsa-miR-219b-3p, hsa-miR-744-5p, hsa-miR-1304-3p, hsa-miR-508-3p, hsa-miR-7843-5p, hsa-miR-4632-5p, hsa-miR-4517, hsa-miR-3156-3p, hsa-miR-6798-3p,
hsa-miR-339-5p, hsa-miR-4469, hsa-miR-186-5p, hsa-miR-25-3p, hsa-miR-6732-5p, hsa-miR-122-5p, hsa-miR-650, hsa-miR-7156-3p, hsa-miR-4267, hsa-miR-3915, hsa-miR-520h, hsa-miR-5692a, hsa-miR-4418, hsa-miR-1827, hsa-miR-6890-3p, hsa-miR-302f, hsa-miR-627-3p, hsa-miR-3916, hsa-miR-520g-3p, hsa-miR-3650, hsa-miR-192-5p, hsa-miR-6892-3p, hsa-miR-1225-3p, hsa-miR-5696, hsa-miR-149-5p,
hsa-miR-211-5p, hsa-miR-4511, hsa-miR-888-5p, hsa-miR-7977, hsa-miR-215-5p, hsa-miR-5584-3p, hsa-miR-301b-5p, hsa-miR-6867-5p, hsa-miR-568, hsa-miR-765, hsa-miR-17-5p, hsa-miR-567, hsa-miR-3681-3p, hsa-miR-665, hsa-miR-4708-3p, hsa-miR-5590-3p, hsa-miR-4436b-3p, hsa-miR-1910-3p, hsa-miR-4755-5p, hsa-miR-92a-3p, hsa-miR-6765-3p, hsa-miR-136-5p, hsa-miR-340-5p, hsa-miR-6875-5p, hsa-miR-579-3p,
hsa-miR-26a-5p, hsa-miR-1914-3p, hsa-miR-2113, hsa-miR-3928-3p, hsa-miR-380-3p, hsa-miR-4802-3p, hsa-miR-3622a-3p, hsa-miR-6864-3p, hsa-miR-6738-5p, hsa-miR-7160-5p, hsa-miR-889-3p, hsa-miR-4531, hsa-miR-383-3p, hsa-miR-6771-3p, hsa-miR-623, hsa-miR-4301, hsa-miR-3919, hsa-miR-379-3p, hsa-miR-223-5p, hsa-miR-1260b, hsa-miR-188-3p, hsa-miR-574-5p, hsa-miR-4804-3p, hsa-miR-4251, hsa-miR-548c-3p,
hsa-miR-27a-3p, hsa-miR-589-5p, hsa-miR-216a-3p, hsa-miR-483-3p, hsa-miR-100-5p, hsa-miR-5010-3p, hsa-miR-3123, hsa-miR-6832-3p, hsa-miR-501-3p, hsa-miR-491-3p, hsa-miR-148a-5p, hsa-miR-4645-5p, hsa-miR-664a-5p, hsa-miR-4786-5p, hsa-miR-4795-5p, hsa-miR-4689, hsa-miR-6079, hsa-miR-573, hsa-miR-3150b-3p, hsa-miR-3125, hsa-miR-6849-3p, hsa-miR-6833-3p, hsa-miR-615-3p, hsa-miR-6792-5p, hsa-miR-335-3p,
hsa-miR-130b-5p, hsa-miR-20a-5p, hsa-miR-4524a-3p, hsa-miR-3973, hsa-miR-4329, hsa-miR-509-3-5p, hsa-miR-93-5p, hsa-miR-6761-5p, hsa-miR-4433a-3p, hsa-miR-106a-5p, hsa-miR-1224-5p, hsa-miR-6875-3p, hsa-miR-664b-3p, hsa-miR-576-5p, hsa-miR-502-5p, hsa-miR-3133, hsa-miR-595, hsa-miR-484, hsa-miR-124-5p, hsa-miR-27b-3p, hsa-miR-1260a, hsa-miR-3148, hsa-miR-302a-5p, hsa-miR-6809-5p, hsa-miR-1184,
hsa-miR-297, hsa-miR-5703, hsa-miR-503-5p, hsa-miR-3617-3p, hsa-miR-526b-3p, hsa-miR-545-3p, hsa-miR-1304-5p, hsa-miR-6818-5p, hsa-miR-335-5p, hsa-miR-509-5p, hsa-miR-4649-3p, hsa-miR-6846-3p, hsa-miR-1247-3p, hsa-miR-3609, hsa-miR-204-5p, hsa-miR-3921, hsa-miR-519d-3p, hsa-miR-153-5p, hsa-miR-513b-3p, hsa-miR-30a-5p, hsa-miR-4263, hsa-miR-3612, hsa-miR-4653-5p, hsa-miR-328-3p, hsa-miR-1253,
hsa-miR-616-3p, hsa-miR-6770-5p, hsa-miR-544b, hsa-miR-155-5p, hsa-miR-4794, hsa-miR-128-3p, hsa-miR-7162-3p, hsa-miR-4434, hsa-miR-4768-3p, hsa-miR-124-3p, hsa-miR-376a-3p, hsa-miR-146a-3p, hsa-miR-6809-3p, hsa-miR-5694, hsa-miR-3622b-3p, hsa-miR-142-5p, hsa-miR-526b-5p, hsa-miR-6858-5p, hsa-miR-301a-5p, hsa-miR-4761-3p, hsa-miR-642a-5p, hsa-miR-2276-5p, hsa-miR-511-3p, hsa-miR-6735-5p, hsa-miR-3184-5p,
hsa-miR-5583-3p, hsa-miR-3978, hsa-miR-22-5p, hsa-miR-1250-3p, hsa-miR-96-3p, hsa-miR-8066, hsa-miR-6124, hsa-miR-4784
